Organism: Homo sapiens
Source: Probes & Drugs

Targets (8):
- ATM (ATM serine/threonine kinase): biochemical pActivity 9.22; cellular pActivity 7.48
- KCNH2 (potassium voltage-gated channel subfamily H member 2): biochemical pActivity 4.66
- KDR (kinase insert domain receptor): biochemical pActivity 4.1
- MTOR (mechanistic target of rapamycin kinase): biochemical pActivity 5.83
- PIK3CA (phosphatidylinositol-4,5-bisphosphate 3-kinase catalytic subunit alpha): biochemical pActivity 6.35; cellular pActivity 4.73
- PIK3CB (phosphatidylinositol-4,5-bisphosphate 3-kinase catalytic subunit beta): biochemical pActivity 4.89
- PIK3CG (phosphatidylinositol-4,5-bisphosphate 3-kinase catalytic subunit gamma): biochemical pActivity 5.15
- PRKDC (protein kinase, DNA-activated, catalytic subunit): biochemical pActivity 6.43

Compound: AZ 5704
